endoplasmic reticulum-Golgi intermediate compartment organization (GO:0097111)
Mus musculus, miEAA, GO Annotations indirect mature

microRNAs (14):
- mmu-miR-1193-3p
- mmu-miR-5135
- mmu-miR-1967
- mmu-miR-3082-5p
- mmu-miR-709
- mmu-miR-1843a-5p
- mmu-miR-692
- mmu-miR-362-3p
- mmu-miR-5099
- mmu-let-7b-5p
- mmu-miR-139-5p
- mmu-miR-329-3p
- mmu-miR-665-3p
- mmu-miR-324-3p
